# paracrine signaling (GO:0038001)

Organism: Drosophila melanogaster
Source: FlyEnrichr library GO Biological Process GeneRIF
Set type: genes linked to the term through PubMed papers that mention both

Genes (10):
- dpp (decapentaplegic)
- Egfr (Epidermal growth factor receptor)
- hh (hedgehog)
- hop (hopscotch)
- mir-125 (mir-125 stem loop)
- N (Notch)
- Pvf1 (PDGF- and VEGF-related factor 1)
- shn (schnurri)
- Stat92E (Signal-transducer and activator of transcription protein at 92E)
- wg (wingless)
